# establishment of protein localization to extracellular region

Organism: Sus scrofa
Source: Gene Ontology annotations
Aspect: biological process
Evidence codes: IEA electronic annotation

The directed movement of a protein to a specific location within the extracellular region.

Genes annotated directly (2):
- LRRC32 (leucine rich repeat containing 32): involved in, IEA
- LTBP1 (latent transforming growth factor beta binding protein 1): involved in, IEA

Further genes annotated to more specific terms (45):
ADCYAP1 PTPRN2 TANGO6 MAFA FSHB CPLX1 LOC100519023 CRLF1 CPLX3 RAB27A PORCN HNF1B AFM RAB3A WLS HNF1A FSHR RCN3 TANGO2 SLC30A8 ERP29 FAM3B SEL1L MIA2 MIA3
ABCA1 FGG PRF1 MTTP GSDMD VIP RAB11FIP2 A0A286ZMY0 SNAPIN NFKBIZ MON1A TVP23A SNX19 SVBP CAVIN1 TMEM167A PTPRN NAGPA GPLD1 EDNRB

Identifier: GO:0035592
Synonyms: establishment of protein localisation in extracellular region; establishment of protein localization in extracellular region
Parent terms: is a establishment of protein localization
Child terms with annotated genes: protein secretion (44); protein transport within extracellular region (1)
